Organism: Homo sapiens
Source: ChEA3 tissue library, lung
Content: genes co-expressed with the factor in samples of this tissue

Co-expressed genes (300):
ERCC4, SYT14, RPGRIP1, RP11-93O17.2, GPR85, CHST5, RP11-113I24.1, WNT3, MYOG, KIAA1210, TNFRSF13C, FGF8, RNASEH2B, AC073055.2, RP11-43P5.1, BCDIN3D, PAK3, DCUN1D3, TIAL1, PDGFA, PAX5, CACNG2, RP5-994D16.11, PRLHR, AL513523.1,
AL513523.2, FAM110B, LRRC37A, PCDHB1, TOX4, NLGN3, MARVELD2, KCNJ3, AHDC1, HMGN1P14, OR5H1, ZNF652, USP49, CNKSR2, ZNF333, EFR3B, TRIM41, PGBD4, GPATCH2, RP11-354K4.1, SULT1A1, CNR2, ZNF268, LLNLF-187D8.1, FGF18,
ANKS1B, GRIN2A, GRM3, ZNF546, ACVR2A, RAD54L2, FAM234B, NTNG1, NMD3, TRIM72, ACVR2B, UBTFL9, TIMM50, RP11-473P24.2, NEUROD1, FBXL17, ZNF70, ARID3A, C1DP3, OR4A4P, ADH6, ZNF570, FADS3, AC073072.6, DR1,
MTHFD2P1, SDC3, PTGIR, KLLN, RAD51C, SCUBE1, TRPM4, RALYL, OSBPL6, SLC30A7, CTSLP2, PDYN, RP11-334E6.2, ZNF578, ZNHIT1, MARVELD3, PDE11A, CCNC, RBMXL3, CT47A12, KLF2P4, MYO9A, MIA2, C10orf67, SENP2,
TRIM45, SPATA31D5P, U2AF1L4, FMR1, RESP18, PCNX2, SLC60A2P1, PPARA, ABC9-43961700F1.1, SLC2A4, CICP11, RP11-321E2.2, KRTAP6-3, CTD-2369P2.10, AGGF1P7, RP11-613E4.5, ATP7A, GPR35, HAUS5, AC068042.1, DPP6, CYCSP35, CDKAL1, ZNF527, NOX4,
LRIT1, RP11-54P19.1, DAW1, REXO1L5P, PPM1N, TTC39C, PRCP, KLHL30, BTBD9, CPEB1, ENPP1, GPLD1, ATP5F1A, ATP1B2, MTHFD2P6, CELF4, NR6A1, MTND1P31, ZSWIM1, ASAP1, RPSAP34, PLEKHA3, KANK1, OSBPL9P4, OR4E1,
COL19A1, AC000367.1, DNASE1, ZNF26, PDE4DIPP1, CADPS, VN1R36P, ADNP, SPATA17, OR10J5, RBM23, SHOX, SEPTIN14, NHLRC2, CICP20, MIOXP1, AP1M1, PIAS2, RP11-288D15.1, SUZ12P1, DRD5P2, RSRC1, OR8K4P, VDAC1P8, CTC-360J11.7,
RBM22P2, RP11-707M1.9, BAG4, SRCIN1, PARD6B, RP11-614F17.1, RP11-451G4.2, SNX18P4, PCDH9, REXO1L3P, USF1, AC000362.1, GCNT4, CPNE6, FAM47B, DCLK3, SAG, OR5K3, ASNSP3, PPP1R26P4, MAPKAPK5P1, ZNF280B, MON1B, NTF6G, RAD52,
PTCD2P2, MTND1P5, TGM7, OR10J9P, CST9, FP325317.1, PATE1, SLC4A1, USP17L7, GABBR2, ABC7-42418200C9.1, MROH4P, OR5B19P, OR6C5P, THRB, OR10D3, ZDHHC15, RP11-314A15.3, SLITRK5, SLC3A1, NATP, FLYWCH1P1, PIGX, MOGAT3, PGAM1P13,
DPF3, FNDC7, FAM184B, HSP90AB7P, AC083899.1, RP11-535N6.2, ZNF299P, BAP1, GPALPP1, CEP41, ABCD1P5, MIMS1, GSX1, MESTP2, RP13-146A14.1, KRT125P, CAMK2B, RP11-59D5__B.3, CTD-2533G20.1, FBXO48, RP11-59E19.3, OR51S1, RP11-101E19.8, ZNF426, ELAVL3,
BPIFB6, ICE2P2, CD47, TRIM59, AMER3, RP11-382F24.1, ICA1L, DENND4A, P2RY10BP, RP11-111A24.2, SLC17A8, H2BC26, AMMECR1, ZNF778, DSPP, DEFB132, RP11-267N12.2, OR1G1, UQCRC2P1, RHD, KXD1, RNF150, OR6C3, HAGH, ZNF506,
CNGB3, RP11-402P6.2, MDGA2, KBTBD7, RP11-366M4.19, ZNF479, WIPF3, SERAC1, CTC-344H19.6, RP4-569D19.5, CICP13, C1QBPP1, AP000641.1, OR2F2, EMX2, ROR1, ACTL9, RP11-219H23.1, OR6B3, AQP12B, TRIM38, OR5BR1P, RNASE10, ZNF483, RP11-447G11.1

Transcription factor: ZNF100 (zinc finger protein 100)
